Gene set: enlarged fourth ventricle
Species: Mus musculus (genes given as human orthologs)
Database: Harmonizome dataset MPO Gene-Phenotype Associations
Description: An abnormal dilatation of the fourth cerebral ventricle. (Human Phenotype Ontology, HP_0002198)
Link: http://www.informatics.jax.org/searches/Phat.cgi?id=MP:0008534
Set type: phenotype
Association: gene-phenotype associations from phenotyping studies of knockout mice
Measurement: association by various assays depending on phenotype

Genes (7):
ZNF423, TEAD1, RB1, MKS1, L1CAM, FGFR2, NPAS3
